# Defective EXT2 causes exostoses 2

Organism: Homo sapiens
Source: Harmonizome dataset Reactome Pathways 2024
Set type: pathway
Association: protein-pathway associations from curated pathways
Measurement: association by literature curation

Genes (14):
AGRN EXT1 EXT2 GPC1 GPC2 GPC3 GPC4 GPC5 GPC6 HSPG2 SDC1 SDC2 SDC3 SDC4

Link: https://reactome.org/PathwayBrowser/#/R-HSA-3656237
